Disease: cortisone reductase deficiency
Species: Rattus norvegicus
Database: Alliance of Genome Resources disease annotations
Description: An endocrine system disease characterized by failure to regenerate the active glucocorticoid cortisol from cortisone resulting in adrenal hyperandrogenism.
Identifier: DOID:0090139
Synonyms: 11-beta-hydroxysteroid dehydrogenase, type i, deficiency of; adrenal androgen excess; adrenal hyperandrogenism; CORTRD
Parent terms: is a hyperandrogenism; is a steroid inherited metabolic disorder; is a Hirsutism
Child terms with annotated genes: cortisone reductase deficiency 2 (1); cortisone reductase deficiency 1 (1)
Evidence codes: IEA electronic annotation

Associated genes (2):
- H6pd (hexose-6-phosphate dehydrogenase (glucose 1-dehydrogenase)): implicated via orthology, IEA based on H6PD (Hsa)
- Hsd11b1 (hydroxysteroid 11-beta dehydrogenase 1): implicated via orthology, IEA based on HSD11B1 (Hsa)
